Organism: Homo sapiens
Source: DisGeNET, curated associations
Class: Pathologic Function

Associated genes (18):
- AGER (advanced glycosylation end-product specific receptor): score 0.30; CTD; 1 papers
- AGT (angiotensinogen): score 0.30; CTD; 6 papers
- AHR (aryl hydrocarbon receptor): score 0.30; CTD; 1 papers
- ANGPT1 (angiopoietin 1): score 0.30; CTD; 1 papers
- CDKN1A (cyclin dependent kinase inhibitor 1A): score 0.30; CTD; 1 papers
- CREM (cAMP responsive element modulator): score 0.30; CTD; 1 papers
- CSF3 (colony stimulating factor 3): score 0.30; CTD; 1 papers
- EDN1 (endothelin 1): score 0.30; CTD; 2 papers
- F2 (coagulation factor II, thrombin): score 0.30; CTD; 1 papers
- MT-ATP6 (mitochondrially encoded ATP synthase 6): score 0.30; CTD; 1 papers
- MT-CO1 (mitochondrially encoded cytochrome c oxidase I): score 0.30; CTD; 1 papers
- NPY (neuropeptide Y): score 0.30; CTD; 1 papers
- MAPK1 (mitogen-activated protein kinase 1): score 0.30; CTD; 1 papers
- MAPK3 (mitogen-activated protein kinase 3): score 0.30; CTD; 1 papers
- PTEN (phosphatase and tensin homolog): score 0.30; CTD; 1 papers
- RLN1 (relaxin 1): score 0.30; CTD; 1 papers
- TRPC6 (transient receptor potential cation channel subfamily C member 6): score 0.30; CTD; 1 papers
- SIRT1 (sirtuin 1): score 0.30; CTD; 1 papers

Disease: Hypertrophy
UMLS: C0020564
